Disease: Immunodeficiency-congenital thrombocytopenia-hypereosinophilia-colitis-vasculitis syndrome
Species: Homo sapiens
Database: Orphanet rare diseases and associated genes
Identifier: ORPHA:714496
Parent terms: is a Rare immune disease with inflammatory bowel disease; is a Syndromic constitutional thrombocytopenia; is a Immune dysregulation disease with immunodeficiency

Associated genes (1):
- ARPC1B (actin related protein 2/3 complex subunit 1B): disease-causing germline mutation(s) (loss of function), PMID:28368018
